# spectrin-associated cytoskeleton

Organism: Bos taurus
Source: Gene Ontology annotations
Aspect: cellular component
Evidence codes: IEA electronic annotation; ISS sequence or structural similarity

The part of the cytoskeleton composed of spectrin, protein 4.1 and ankyrin. Spectrin-associated cytoskeleton is associated with the plasma membrane.

Genes annotated directly (5):
- SPTA1 (spectrin alpha, erythrocytic 1): located in, IEA
- RHBG (Rh family B glycoprotein): located in, ISS; IEA
- ANK1 (ankyrin 1): located in, IEA
- SPTB (spectrin beta, erythrocytic): located in, IEA
- DMTN (dematin actin binding protein): located in, ISS; IEA

Identifier: GO:0014731
Parent terms: is a cytoskeleton
